# MOZ/MORF histone acetyltransferase complex

Organism: Homo sapiens
Source: Gene Ontology annotations
Aspect: cellular component
Evidence codes: IBA biological aspect of ancestor; IDA direct assay; IEA electronic annotation

A histone acetyltransferase complex that has histone H3 acetyltransferase and coactivator activities. Subunits of the human complex include MYST3/MOZ, MYST4/MORF, ING5, EAF6 and one of BRPF1, BRD1/BRPF2 and BRPF3.

Genes annotated directly (7):
- BRD1 (bromodomain containing 1): part of, IDA PMID:16387653; IBA; IEA
- BRPF1 (bromodomain and PHD finger containing 1): part of, IDA PMID:16387653; IDA PMID:18794358; IDA PMID:27939640; IBA; 1 more
- BRPF3 (bromodomain and PHD finger containing 3): part of, IDA PMID:16387653; IDA PMID:18794358; IBA; IEA
- ING5 (inhibitor of growth family member 5): part of, IDA PMID:16387653; IDA PMID:18794358; IBA
- KAT6A (lysine acetyltransferase 6A): part of, IDA PMID:16387653; IDA PMID:18794358; IBA; IEA
- KAT6B (lysine acetyltransferase 6B): part of, IDA PMID:16387653; IDA PMID:18794358; IBA; IEA
- MEAF6 (MYST/Esa1 associated factor 6): part of, IDA PMID:16387653; IDA PMID:18794358

Identifier: GO:0070776
Parent terms: is a H3 histone acetyltransferase complex
